TG(24:1(15Z)/20:0/24:1(15Z))
Homo sapiens, Harmonizome dataset HMDB Metabolites of Enzymes

Link: http://www.hmdb.ca/metabolites/HMDB51981
Set type: metabolite
Association: protein-metabolite associations by manual literature curation
Measurement: association by literature curation

Genes (34):
- APOA1 (apolipoprotein A1)
- APOA4 (apolipoprotein A4)
- APOA5 (apolipoprotein A5)
- APOB (apolipoprotein B)
- APOC3 (apolipoprotein C3)
- APOE (apolipoprotein E)
- CD36 (CD36 molecule (CD36 blood group))
- CEL (carboxyl ester lipase)
- CES1 (carboxylesterase 1)
- CETP (cholesteryl ester transfer protein)
- CPT1A (carnitine palmitoyltransferase 1A)
- CPT1B (carnitine palmitoyltransferase 1B)
- CPT2 (carnitine palmitoyltransferase 2)
- DGAT1 (diacylglycerol O-acyltransferase 1)
- DGAT2 (diacylglycerol O-acyltransferase 2)
- LIPA (lipase A, lysosomal acid type)
- LIPC (lipase C, hepatic type)
- LIPE (lipase E, hormone sensitive type)
- LIPF (lipase F, gastric type)
- LIPG (lipase G, endothelial type)
- LPL (lipoprotein lipase)
- MGLL (monoglyceride lipase)
- MOGAT1 (monoacylglycerol O-acyltransferase 1)
- MOGAT2 (monoacylglycerol O-acyltransferase 2)
- MOGAT3 (monoacylglycerol O-acyltransferase 3)
- MTTP (microsomal triglyceride transfer protein)
- P4HB (prolyl 4-hydroxylase subunit beta)
- PLB1 (phospholipase B1)
- PNLIP (pancreatic lipase)
- PNLIPRP1 (pancreatic lipase related protein 1)
- PNLIPRP2 (pancreatic lipase related protein 2 (gene/pseudogene))
- PNPLA3 (patatin like domain 3, 1-acylglycerol-3-phosphate O-acyltransferase)
- PNPLA4 (patatin like domain 4, phospholipase and triacylglycerol lipase)
- SLC27A1 (solute carrier family 27 member 1)
